Organism: Homo sapiens
Source: miEAA, NPInter mature

microRNAs (49):
- hsa-miR-105-3p
- hsa-miR-106a-3p
- hsa-miR-106b-3p
- hsa-miR-1184
- hsa-miR-135b-5p
- hsa-miR-138-2-3p
- hsa-miR-144-3p
- hsa-miR-150-3p
- hsa-miR-15a-3p
- hsa-miR-15b-3p
- hsa-miR-16-1-3p
- hsa-miR-1827
- hsa-miR-186-3p
- hsa-miR-188-3p
- hsa-miR-190a-5p
- hsa-miR-190b-5p
- hsa-miR-195-3p
- hsa-miR-204-3p
- hsa-miR-20b-3p
- hsa-miR-211-3p
- hsa-miR-2110
- hsa-miR-2115-3p
- hsa-miR-214-3p
- hsa-miR-298
- hsa-miR-301a-3p
- hsa-miR-301b-3p
- hsa-miR-30b-3p
- hsa-miR-3158-3p
- hsa-miR-3180-3p
- hsa-miR-3197
- hsa-miR-365a-3p
- hsa-miR-365b-3p
- hsa-miR-382-5p
- hsa-miR-424-3p
- hsa-miR-485-3p
- hsa-miR-497-3p
- hsa-miR-519d-3p
- hsa-miR-520a-3p
- hsa-miR-520e-3p
- hsa-miR-525-3p
- hsa-miR-526b-3p
- hsa-miR-545-3p
- hsa-miR-558
- hsa-miR-582-3p
- hsa-miR-668-3p
- hsa-miR-6884-5p
- hsa-miR-761
- hsa-miR-876-5p
- hsa-miR-93-3p

microRNA set: NUPL2
